TMEM30B (Homo sapiens): relations recorded in curated interaction databases

TMEM30B interacts with ACVR1B (IntAct/BioGRID) [PMID 28514442, 33961781]; ADGRL1 (IntAct/BioGRID) [PMID 28514442, 33961781]; APBB2 (IntAct/BioGRID) [PMID 28514442, 33961781]; APP (IntAct/BioGRID) [PMID 28514442, 33961781]; ATP8B1 (IntAct/BioGRID) [PMID 20947505, 21914794]; ATP8B2 (IntAct) [PMID 20947505]; ATP8B4 (IntAct) [PMID 20947505]; B4GALT1 (IntAct/BioGRID) [PMID 28514442, 33961781]; C1QL1 (IntAct/BioGRID) [PMID 28514442, 33961781]; C1QL4 (IntAct/BioGRID) [PMID 28514442]; C3orf52 (IntAct/BioGRID) [PMID 28514442, 33961781]; CA12 (IntAct/BioGRID) [PMID 28514442, 33961781]; CD276 (IntAct/BioGRID) [PMID 28514442]; CDHR1 (IntAct/BioGRID) [PMID 28514442, 33961781]; CELSR2 (IntAct/BioGRID) [PMID 28514442, 33961781]; CELSR3 (IntAct/BioGRID) [PMID 28514442]; DSC2 (IntAct/BioGRID) [PMID 28514442, 33961781]; DSC3 (IntAct/BioGRID) [PMID 28514442, 33961781]; EPHA7 (IntAct/BioGRID) [PMID 28514442, 33961781]; FAM171A2 (IntAct/BioGRID) [PMID 28514442, 33961781]; FCGRT (IntAct/BioGRID) [PMID 28514442]; FGFR1 (IntAct/BioGRID) [PMID 28514442, 33961781]; FGFR2 (IntAct/BioGRID) [PMID 28514442, 33961781]; FGFR3 (IntAct/BioGRID) [PMID 28514442, 33961781]; FGFR4 (IntAct/BioGRID) [PMID 28514442, 33961781].
TMEM30B interacts with FUT8 (IntAct/BioGRID) [PMID 28514442, 33961781]; GLB1L2 (BioGRID) [PMID 33961781]; GOLT1B (IntAct/BioGRID) [PMID 28514442, 33961781]; GP1BB (IntAct/BioGRID) [PMID 28514442]; GPR42 (IntAct/BioGRID) [PMID 32296183]; GPRC5C (IntAct/BioGRID) [PMID 28514442, 33961781]; HLA-A (IntAct) [PMID 28514442]; IFNGR1 (IntAct/BioGRID) [PMID 28514442, 33961781]; IGDCC4 (IntAct/BioGRID) [PMID 28514442, 33961781]; IGSF8 (IntAct/BioGRID) [PMID 28514442, 33961781]; IL27RA (IntAct/BioGRID) [PMID 28514442, 33961781]; ITFG1 (IntAct/BioGRID) [PMID 28514442, 33961781]; JAG2 (IntAct/BioGRID) [PMID 28514442, 33961781]; KIAA0319L (IntAct/BioGRID) [PMID 28514442, 33961781]; KIRREL1 (IntAct/BioGRID) [PMID 28514442, 33961781]; KLHL15 (IntAct/BioGRID) [PMID 28514442, 33961781]; KLRG2 (IntAct/BioGRID) [PMID 28514442, 33961781]; LRFN1 (IntAct/BioGRID) [PMID 28514442, 33961781]; LRRC8A (IntAct/BioGRID) [PMID 28514442]; MAN1A1 (IntAct/BioGRID) [PMID 28514442, 33961781]; MAN1A2 (IntAct/BioGRID) [PMID 28514442, 33961781]; MANEA (IntAct/BioGRID) [PMID 28514442]; MFAP3 (IntAct/BioGRID) [PMID 28514442, 33961781]; MPZL1 (IntAct/BioGRID) [PMID 28514442, 33961781]; NAALAD2 (IntAct/BioGRID) [PMID 28514442, 33961781].
TMEM30B interacts with NECTIN2 (IntAct/BioGRID) [PMID 28514442, 33961781]; NETO2 (IntAct/BioGRID) [PMID 28514442, 33961781]; NUS1 (IntAct/BioGRID) [PMID 28514442]; OCLN (IntAct/BioGRID) [PMID 28514442, 33961781]; PCDH10 (IntAct/BioGRID) [PMID 28514442, 33961781]; PCDH17 (IntAct/BioGRID) [PMID 28514442, 33961781]; PCDH7 (IntAct/BioGRID) [PMID 28514442, 33961781]; PCDHGA11 (IntAct/BioGRID) [PMID 28514442, 33961781]; PCDHGC3 (IntAct/BioGRID) [PMID 28514442, 33961781]; PCDHGC4 (IntAct/BioGRID) [PMID 28514442, 33961781]; PLXNA2 (IntAct/BioGRID) [PMID 28514442, 33961781]; PMP22 (IntAct/BioGRID) [PMID 32296183]; PODXL2 (IntAct/BioGRID) [PMID 28514442, 33961781]; PRTG (IntAct/BioGRID) [PMID 28514442, 33961781]; PTPRF (IntAct/BioGRID) [PMID 28514442, 33961781]; PTPRS (IntAct/BioGRID) [PMID 28514442]; SCARB1 (IntAct/BioGRID) [PMID 28514442, 33961781]; SCD (IntAct/BioGRID) [PMID 32296183]; SDK2 (IntAct/BioGRID) [PMID 28514442, 33961781]; SEMA4C (IntAct/BioGRID) [PMID 28514442]; SEMA4F (IntAct/BioGRID) [PMID 28514442, 33961781]; SFTPC (IntAct/BioGRID) [PMID 32296183]; SGCE (IntAct/BioGRID) [PMID 28514442, 33961781]; SIDT2 (IntAct/BioGRID) [PMID 28514442]; STX4 (IntAct/BioGRID) [PMID 28514442, 33961781].
TMEM30B interacts with STXBP3 (IntAct/BioGRID) [PMID 28514442]; TGFBR1 (BioGRID) [PMID 33961781]; TMEM143 (IntAct/BioGRID) [PMID 28514442, 33961781]; TMEM230 (IntAct/BioGRID) [PMID 28514442, 33961781]; TMEM30A (IntAct/BioGRID) [PMID 28514442, 33961781]; TMEM67 (IntAct/BioGRID) [PMID 28514442]; TNFSF9 (IntAct/BioGRID) [PMID 28514442, 33961781]; TSPAN3 (IntAct/BioGRID) [PMID 28514442, 33961781]; TSPAN6 (IntAct/BioGRID) [PMID 28514442, 33961781]; TYRO3 (IntAct/BioGRID) [PMID 28514442, 33961781]; ULBP2 (IntAct/BioGRID) [PMID 28514442]; ULBP3 (IntAct/BioGRID) [PMID 28514442, 33961781].
TMEM30B is in a complex with ATP8A1 (IntAct) [PMID 14681455, 20961850, 25315773, 26567335, 27458383, 30509129 and 1 more]; ATP8B1 (IntAct) [PMID 14681455, 20961850, 25315773, 26567335, 27458383, 30509129]; ATP8B2 (IntAct) [PMID 14681455, 20961850, 25315773, 26567335, 27458383, 30509129]; ATP8B4 (IntAct) [PMID 14681455, 20961850, 25315773, 26567335, 27458383, 30509129].